Gene set: PMC8724844-bt-30-1-98-supple2.xlsx-Hallmark pathways-NFIL3 NFIL3
Species: Homo sapiens
Database: Enrichr library Rummagene transcription factors
Study: PMC8724844
Set type: gene sets mined from supplementary tables of open-access papers
Resource: https://rummagene.com/

Genes (39):
CETN2 CTSE ZW10 VNN1 INSIG1 CPEB2 BASP1 CRAT TJP3 H2AC25 MDK KLC1 CDK2 MAP1B ARID5B SLC26A2 CCT5 IL7 ALDH18A1 PRSS23 LCP2 ILF3 LCLAT1 IL2RA RNF4
FDXR IGF2 FUT8 CALR SLC25A11 ATF3 EPCAM CACNA1H PLIN2 TK1 TNFSF9 ITGB1BP1 EZH2 MAGIX
